Organism: Homo sapiens
Source: Harmonizome dataset GAD Gene-Disease Associations
Set type: disease
Association: gene-disease associations curated from genetic association studies
Measurement: genetic association by data aggregation from genome-wide association and other genetic association studies

Genes (12):
- ACE (angiotensin I converting enzyme)
- APOE (apolipoprotein E)
- ENG (endoglin)
- F13A1 (coagulation factor XIII A chain)
- F5 (coagulation factor V)
- GP1BA (glycoprotein Ib platelet subunit alpha)
- ITGA2 (integrin subunit alpha 2)
- ITGB3 (integrin subunit beta 3)
- MTHFR (methylenetetrahydrofolate reductase)
- NOS3 (nitric oxide synthase 3)
- SERPINA3 (serpin family A member 3)
- SERPINE1 (serpin family E member 1)

Gene set: aneurysm, ruptured; intracranial aneurysm; stroke; subarachnoid hemorrhage
disease cluster belonging to disease group cardiovascular (Genetic Association Database)
